rhombomere 3 morphogenesis
Danio rerio, ZFIN single-gene phenotypes, by affected structure or process

The process in which the anatomical structure of rhombomere 3 is generated and organized. Rhombomeres are transverse segments of the developing rhombencephalon. Rhombomeres are lineage restricted, express different genes from one another, and adopt different developmental fates. Rhombomeres are numbered in an anterior to posterior order.

Identifier: GO:0021658
Parent terms: is a rhombomere morphogenesis; part of rhombomere 3 development
Aspect: biological process

Genes whose perturbation gives this phenotype (1):
- appb (amyloid beta precursor protein b): (process quality) WT + MO5-appb ZDB-PUB-160321-2
